# ZNF687 (zinc finger protein 687) (part 2 of 2)

Organism: Homo sapiens
Source: TFLink, small- and large-scale evidence

Targets, continued:
MYBBP1A, MYBL1, MYC, MYG1, MYH9, MYL5, MYL6, MYL6B, MYO18A, MYO5A, MYO5B, MYO5C, MYO6, MZB1, MZT2B, N4BP1, NAA20, NAA25, NAA35, NAA38, NAA50, NAA60, NAA80, NAALADL2, NAB2,
NACC2, NADK, NADK2, NADSYN1, NAE1, NAF1, NAGLU, NANP, NANS, NAPA, NAPEPLD, NAPRT, NARF, NARS2, NAT16, NAT8, NAV2, NAXD, NAXE, NBN, NBPF19, NBPF9, NCAPD3, NCAPG, NCKAP5L,
NCOA5, NCOA6, NCOA7, NDC1, NDFIP1, NDRG2, NDST1, NDUFA10, NDUFA12, NDUFA2, NDUFAF1, NDUFAF3, NDUFAF5, NDUFAF6, NDUFAF7, NDUFC2, NDUFC2-KCTD14, NDUFS6, NDUFV1, NECAB2, NEDD1, NEDD8, NEDD8-MDP1, NEK1, NEK11,
NEK3, NEK9, NELFA, NELFB, NELFE, NELL2, NEMF, NEMP1, NEMP2, NET1, NEURL2, NFATC2, NFATC3, NFATC4, NFE2L1, NFE2L2, NFE2L3, NFKB1, NFKBIA, NFKBID, NFKBIZ, NFS1, NFU1, NFX1, NFYB,
NFYC, NGEF, NGLY1, NGRN, NHEJ1, NHERF2, NHLRC1, NHP2, NHSL1, NICN1, NIFK, NIN, NIPA1, NIPA2, NIPAL2, NIPAL3, NIPSNAP2, NIT2, NKAIN4, NKRF, NKTR, NKX3-2, NLGN1, NLRC5, NLRP1,
NME2, NME6, NMRAL1, NMRK1, NMT1, NOA1, NOB1, NOC3L, NOC4L, NOCT, NOD1, NOD2, NOL11, NOL3, NOP16, NOP56, NOTCH1, NOTCH2NLA, NOX5, NOXO1, NPEPL1, NPEPPS, NPHS1, NPIPB2, NPL,
NPLOC4, NPM1, NPR1, NPRL2, NPRL3, NPW, NQO2, NR1D1, NR1I2, NR2C2, NR2F2, NR4A2, NRBF2, NREP, NRF1, NRG2, NRL, NRSN2, NSD1, NSD3, NSMCE1, NSMCE4A, NSUN5, NSUN7, NT5C3A,
NT5DC3, NT5DC4, NT5M, NTHL1, NUB1, NUBP1, NUBPL, NUCB2, NUCLEOLIN, NUDC, NUDCD2, NUDT1, NUDT16L1, NUDT18, NUDT3, NUFIP1, NUFIP2, NUMA1, NUMBL, NUP107, NUP155, NUP37, NUP43, NUP62, NUP93,
NUP98, NXF1, NXNL2, NXPE3, NXT1, OAZ1, OBI1, OBSCN-AS1, OCEL1, ODAD1, ODAD4, ODC1, OGFOD3, OGFR, OLA1, ONECUT1, OOEP, OPA1, OPLAH, ORAI1, ORC3, ORC4, ORC5, OSCP1, OSGEPL1,
OSGIN2, OSTC, OSTF1, OSTM1, OTOP2, OTUD3, OTUD4, OTUD5, OTUD6B, OTUD7A, OTULIN, OTX1, OXA1L, OXCT1, OXSM, OXSR1, P2RX1, P2RX2, P2RX4, P2RY11, P3H4, P4HA2, P4HB, PA2G4, PAAT,
PABIR1, PABPC1, PABPN1, PACSIN3, PAFAH1B1, PAFAH1B2, PAICS, PAIP1, PAM16, PAPOLA, PARD3B, PARD6A, PARG, PARK7, PARL, PARP10, PARP12, PARP16, PARP3, PARP6, PARPBP, PARVB, PAXX, PBX3, PC,
PCBP2, PCBP4, PCDH1, PCDH8, PCDHAC1, PCLAF, PCMT1, PCMTD2, PCNA, PCNX4, PCTP, PCYOX1, PCYOX1L, PDAP1, PDCD11, PDCD2, PDCD2L, PDCD7, PDE12, PDE2A, PDE4A, PDE6B, PDE7A, PDE8A, PDF,
PDGFB, PDHB, PDIA5, PDIA6, PDK1, PDLIM1, PDP1, PDPK1, PDPR, PDS5A, PDSS1, PDSS2, PDXK, PDXP, PDZD8, PECR, PEDS1, PEDS1-UBE2V1, PER1, PES1, PET117, PEX14, PEX3, PEX39, PEX6,
PEX7, PFAS, PFDN6, PFKFB2, PFKFB3, PFKP, PFN2, PGAM5, PGAP2, PGBD2, PGCKA1, PGGT1B, PGLS, PGLYRP2, PGP, PGRMC2, PHC2, PHF10, PHF14, PHF19, PHF20, PHF3, PHF5A, PHLDB1, PHLPP2,
PHRF1, PI4K2A, PIERCE2, PIEZO1, PIGC, PIGH, PIGK, PIGL, PIGT, PIGX, PIGZ, PIK3CB, PIK3IP1, PIK3R1, PIK3R2, PIK3R4, PIKFYVE, PIM1, PIMREG, PIP4K2A, PIP4P2, PITHD1, PITPNA, PITPNB, PITPNM1,
PITPNM2, PITX1, PITX3, PIWIL2, PIWIL4, PJA2, PKN1, PKNOX1, PKP4, PLAC8, PLAG1, PLAGL2, PLBD2, PLCG2, PLD6, PLEC, PLEKHF2, PLEKHG3, PLEKHG4, PLEKHG6, PLEKHJ1, PLK3, PLLP, PLRG1, PLSCR3,
PLXDC1, PLXNC1, PLXND1, PMM2, PMPCA, PMPCB, PMS2, PNISR, PNO1, PNP, PNPLA4, PNPLA8, PNPO, PNPT1, PNRC1, PODXL2, POFUT1, POGK, POGLUT2, POGZ, POLA2, POLD3, POLD4, POLDIP3, POLE2,
POLE4, POLI, POLN, POLR1D, POLR1F, POLR1G, POLR2A, POLR2B, POLR2D, POLR2G, POLR2H, POLR2I, POLR2L, POLR2M, POLR3B, POLR3G, POLR3K, POM121C, POMZP3, POR, POT1, POU2AF1, POU2F1, POU5F1, PPA1,
PPAN, PPAT, PPCDC, PPCS, PPDPF, PPFIA3, PPFIA4, PPIE, PPIG, PPIH, PPIL2, PPIL6, PPM1A, PPM1B, PPM1G, PPM1K, PPM1L, PPM1M, PPM1N, PPME1, PPOX, PPP1CB, PPP1R10, PPP1R13L, PPP1R14B,
PPP1R15A, PPP1R2, PPP1R3B, PPP1R3D, PPP1R3E, PPP1R8, PPP2R1A, PPP2R2A, PPP2R5C, PPP3CA, PPP3CC, PPP4R1, PPP4R2, PPP4R3B, PPP6R1, PPT1, PRAF2, PRAG1, PRCC, PRCP, PRDM15, PRDM2, PRDM4, PRDX1, PRDX4,
PRELID1, PRELID3A, PREPL, PREX1, PRH1, PRICKLE3, PRKACA, PRKAG1, PRKAG2, PRKAR1A, PRKCD, PRKCH, PRKD3, PRMT7, PRMT9, PROCA1, PROSER1, PRP4K, PRPF3, PRPF39, PRPF4, PRPF40B, PRPF6, PRR3, PRR4,
PRR5, PRR5-ARHGAP8, PRR7, PRRC2A, PRRC2C, PRRT2, PRTFDC1, PRTN3, PRXL2B, PSD, PSENEN, PSG4, PSG6, PSMA6, PSMA7, PSMD12, PSMD14, PSMD3, PSMD5, PSMD7, PSMD9, PSMF1, PSMG1, PSMG3, PSPH,
PSRC1, PSTK, PSTPIP1, PTCD1, PTDSS1, PTGES3, PTGES3L, PTH1R, PTK2B, PTMA, PTP4A2, PTPA, PTPDC1, PTPN1, PTPN12, PTPN13, PTPN18, PTPN2, PTPN23, PTPN4, PTPN6, PTPRA, PTPRE, PTPRF, PTRH2,
PUF60, PUM1, PUM2, PURA, PURB, PURG, PUS1, PUS7, PWP1, PWWP3A, PXK, PXN, PXYLP1, PYGO2, PYROXD2, QKI, QNG1, QPCTL, QTGAL, QTMAN, QTRT2, R3HDM2, RAB11A, RAB11FIP1, RAB11FIP3,
RAB18, RAB22A, RAB24, RAB37, RAB3GAP1, RAB3GAP2, RAB40B, RAB40C, RAB42, RAB4A, RAB5A, RAB5IF, RAB7A, RAB8A, RAB9B, RABGEF1, RABGGTA, RAD17, RAD21L1, RAD23A, RAD23B, RAD50, RAD51C, RAD52, RAD54B,
RAD9A, RAD9B, RADIL, RAE1, RAF1, RALA, RALB, RALGDS, RAMAC, RAMP3, RAN, RANBP1, RANBP17, RANBP2, RANBP9, RAP1B, RAP1GAP2, RAP2B, RAPGEF3, RARG, RARS2, RASA1, RASA2, RASA3, RASGEF1B,
RASGRF1, RASGRP1, RASIP1, RBAK, RBAK-RBAKDN, RBBP4, RBBP5, RBFA, RBKS, RBM12, RBM14, RBM17, RBM18, RBM19, RBM26, RBM28, RBM34, RBM39, RBM4, RBM45, RBM47, RBM5, RBM6, RBM8A, RBX1,
RC3H2, RCBTB2, RCC1, RCC1L, RCHY1, RCL1, RCN1, RECQL5, REEP3, REEP5, RELL2, REPIN1, REPS1, RERE, RERG, RETREG2, REX1BD, RFC1, RFX2, RGCC, RGL1, RGMB, RGS1, RGS16, RGS20,
RGS3, RGS6, RHBDD1, RHBDD3, RHBDF2, RHCE, RHCG, RHEBL1, RHOBTB1, RHOBTB3, RHOF, RHOG, RHOQ, RHOT2, RHPN1, RIBC2, RIC8A, RIC8B, RILP, RIMOC1, RINL, RINT1, RIOK1, RIOK2, RIOX1,
RIOX2, RIPK4, RIPOR1, RITA1, RLN1, RMC1, RMDN1, RMND5B, RMP64, RNASEH2A, RNF11, RNF113A, RNF121, RNF126, RNF13, RNF130, RNF135, RNF138, RNF144A, RNF145, RNF149, RNF157, RNF166, RNF187, RNF19A,
RNF19B, RNF2, RNF207, RNF220, RNF223, RNF227, RNF24, RNF32, RNF34, RNF38, RNF4, RNF43, RNFT1, RNFT2, RNH1, RNMT, RNPC3, RNPEP, RNPEPL1, RNPS1, RO60, ROGDI, ROMO1, RORC, RP9,
RPA1, RPA2, RPA3, RPF2, RPL10A, RPL12, RPL13, RPL17, RPL17-C18orf32, RPL21, RPL22, RPL22L1, RPL23A, RPL27, RPL27A, RPL3, RPL31, RPL32, RPL34, RPL36, RPL37, RPL37A, RPL38, RPLP0, RPLP1,
RPP40, RPRD1B, RPRD2, RPS11, RPS13, RPS16, RPS17, RPS2, RPS20, RPS21, RPS24, RPS25, RPS26, RPS27A, RPS5, RPS6, RPS6KA4, RPS6KA5, RPS6KB1, RPS6KL1, RPS8, RPS9, RPSA, RPTOR, RRAS2,
RRM2B, RRP1, RRP12, RRP1B, RRP36, RRP9, RRS1, RSAD1, RSL24D1, RSPH3, RTF1, RTN2, RUBCN, RUNX3, RUSF1, RUVBL1, RWDD3, RYBP, RYK, S100A10, S100A14, S100A2, S100A4, SAC3D1, SAE1,
SAFB, SAFB2, SAG, SAMD11, SAMD12, SAMD4B, SAMM50, SAP18, SAR1B, SARM1, SART1, SASH3, SAT1, SAXO2, SAXO4, SAXO5, SAYSD1, SBNO1, SCAF1, SCAF11, SCAF4, SCAMP5, SCAP, SCAPER, SCARB1,
SCCPDH, SCLY, SCP2, SCRIB, SCUBE1, SDCBP, SDE2, SDF2L1, SDF4, SDHA, SDK1, SDSL, SEC14L1, SEC16A, SEC22C, SEC23A, SEC23IP, SEC24B, SEC24C, SEC24D, SEC61A1, SEC61A2, SEC63, SECISBP2, SEH1L,
SELENOI, SELENOS, SELENOT, SELL, SEMA3C, SEMA4A, SEMA4C, SEMA4D, SEMA7A, SEPHS2, SEPSECS, SEPTIN4, SEPTIN8, SEPTIN9, SERBP1, SERINC5, SERP1, SERPINA5, SERPINB1, SERPINB9, SERPINE1, SERPINF1, SERTAD3, SET, SETD6,
SETD7, SETDB1, SETMAR, SF3A2, SF3B1, SF3B6, SFMBT1, SFSWAP, SFT2D2, SFT2D3, SFXN5, SGF29, SGTA, SH2B2, SH2B3, SH2D2A, SH2D5, SH2D6, SH3BGR, SH3BP2, SH3BP5, SH3GLB2, SH3KBP1, SH3YL1, SHARPIN,
SHB, SHC1, SHC4, SHISA5, SHISAL2A, SHLD1, SHLD3, SHPK, SHQ1, SIDT2, SIL1, SIPA1L3, SIRT4, SIRT5, SIRT7, SKAP1, SKAP2, SKIC2, SKIDA1, SKP1, SLAMF8, SLBP, SLC12A2, SLC12A9, SLC16A3,
SLC17A5, SLC19A1, SLC19A2, SLC1A3, SLC20A2, SLC22A23, SLC22A31, SLC22A5, SLC24A1, SLC25A10, SLC25A12, SLC25A15, SLC25A19, SLC25A21, SLC25A26, SLC25A28, SLC25A29, SLC25A33, SLC25A36, SLC25A39, SLC25A4, SLC25A40, SLC25A43, SLC25A51, SLC25A6,
SLC26A2, SLC27A3, SLC27A5, SLC29A1, SLC2A1, SLC2A11, SLC2A13, SLC2A4, SLC2A6, SLC2A8, SLC30A3, SLC30A5, SLC30A9, SLC33A1, SLC33A2, SLC35A3, SLC35A4, SLC35D4, SLC35E4, SLC35F5, SLC35G1, SLC36A4, SLC37A1, SLC38A1, SLC38A2,
SLC38A6, SLC38A9, SLC39A13, SLC39A6, SLC39A8, SLC3A2, SLC41A2, SLC43A2, SLC44A1, SLC48A1, SLC4A7, SLC52A2, SLC5A3, SLC60A1, SLC60A2, SLC66A3, SLC6A6, SLC75A1, SLC7A5, SLC7A6, SLC7A6OS, SLC7A8, SLCO4A1, SLCO5A1, SLF2,
SLTM, SLX4, SLX9, SMAD2, SMAD3, SMAD5, SMAD6, SMAP2, SMARCA4, SMARCAD1, SMARCC1, SMARCD2, SMC1B, SMC3, SMC5, SMC6, SMG1, SMG6, SMIM19, SMIM35, SMIM5, SMPD2, SMPD4, SMPDL3B, SMU1,
SMUG1, SMURF2, SMYD4, SNAI1, SNAP47, SNAPC2, SNAPC4, SNF8, SNIP1, SNN, SNRK, SNRNP25, SNRPA, SNRPB, SNRPD1, SNRPD2, SNRPD3, SNRPE, SNRPF, SNRPG, SNTA1, SNX11, SNX12, SNX19, SNX29,
SNX30, SNX5, SNX6, SOCS2, SOCS7, SOD2, SOX12, SOX13, SOX18, SP1, SP100, SP140L, SP5, SPAG17, SPAG4, SPAG7, SPATA13, SPATA17, SPATA2, SPATA20, SPATA2L, SPATA6L, SPATS2L, SPCS1, SPCS2,
SPDL1, SPECC1, SPESP1, SPG11, SPG21, SPG7, SPHK1, SPIN1, SPINT2, SPIRE2, SPMIP4, SPN, SPOPL, SPOUT1, SPPL2B, SPPL3, SPRED2, SPRING, SPTAN1, SPTBN1, SPTSSB, SQOR, SQSTM1, SRA1, SREK1,
SRFBP1, SRGAP3, SRM, SRP19, SRP54, SRP68, SRPK1, SRRD, SRRM1, SRRM2, SRRM3, SRRT, SRSF10, SRSF11, SRSF2, SRSF3, SRSF4, SRSF5, SRSF6, SRSF7, SRSF9, SS18L1, SSB, SSBP1, SSBP3,
SSBP4, SSC4D, SSH1, SSH2, SSR4, SSTR5, ST13, ST3GAL1, ST3GAL3, ST3GAL5, ST3GAL6, STAG3, STAP2, STARD10, STARD13, STARD5, STARD9, STAT1, STAT3, STAT6, STC2, STEAP1, STEAP2, STIM1, STING1,
STIP1, STK10, STK25, STK3, STK32C, STK38L, STK40, STMN1, STN1, STON2, STPG1, STRADB, STRN, STUB1, STX17, STX18, STX3, STX4, STXBP2, STXBP3, STXBP6, STYXL1, SUGCT, SUGP2, SUGT1,
SULT6B1, SUMO2, SUPT5H, SUPV3L1, SUSD3, SUSD6, SUV39H2, SYCE2, SYCP2, SYNCRIP, SYNE4, SYNGAP1, SYNGR3, SYNJ2BP, SYNJ2BP-COX16, SYNM, SYP, SYPL1, SYT7, SYT8, SYVN1, SZRD1, TACC3, TAF10, TAF13,
TAF1A, TAF2, TAF4B, TAF6, TAF9, TAL2, TAOK3, TARBP2, TARS2, TAS2R1, TAS2R14, TASOR, TASOR2, TATDN2, TBC1D1, TBC1D10A, TBC1D14, TBC1D22A, TBC1D23, TBC1D24, TBC1D2B, TBC1D30, TBC1D31, TBC1D7, TBC1D9,
TBC1D9B, TBCB, TBCD, TBKBP1, TBL2, TBX10, TBX6, TCAIM, TCEA1, TCEA2, TCEAL1, TCERG1, TCF25, TCF7, TCFL5, TCHP, TCL1A, TCTN1, TDG, TDP1, TDRD5, TDRKH, TEAD3, TEAD4, TECPR1,
TEDC1, TELO2, TENT2, TENT4A, TENT4B, TERF2, TERF2IP, TERT, TESC, TESMIN, TET2, TEX14, TEX22, TEX30, TEX38, TEX9, TFAM, TFAP2A, TFEB, TFF3, TFR2, TGFB1, TGFB3, TGFBRAP1, TGIF1,
TGIF2, THADA, THAP5, THAP6, THAP7, THBS4, THEM6, THG1L, THNSL1, THOC1, THOC2, THOC5, THOC6, THOC7, THOP1, THRA, THRB, THSD4, THUMPD2, THUMPD3, TIAL1, TIAM1, TICAM2, TIGD1, TIGD2,
TIGD3, TIGD6, TIGD7, TIMM10B, TIMM21, TIMM22, TIMM23, TIMM23B, TIMM9, TINF2, TIPIN, TIRAP, TJP1, TJP2, TK2, TKT, TLCD3A, TLCD3B, TLCD5, TLE3, TLE5, TLK1, TLN2, TM4SF1, TM9SF3,
TMA7, TMBIM1, TMC6, TMCO1, TMCO6, TMED1, TMED10, TMED3, TMED7, TMED9, TMEM116, TMEM120A, TMEM125, TMEM131, TMEM138, TMEM141, TMEM154, TMEM161A, TMEM161B, TMEM164, TMEM165, TMEM168, TMEM169, TMEM170B, TMEM178B,
TMEM18, TMEM183A, TMEM184A, TMEM185B, TMEM186, TMEM187, TMEM216, TMEM231, TMEM238L, TMEM243, TMEM248, TMEM250, TMEM258, TMEM259, TMEM263, TMEM267, TMEM268, TMEM273, TMEM42, TMEM43, TMEM63A, TMEM64, TMEM65, TMEM67, TMEM70,
TMEM80, TMEM87A, TMEM87B, TMEM91, TMEM97, TMPO, TMPRSS2, TMPRSS4, TMSB4X, TMTC3, TMX3, TNFAIP3, TNFRSF10A, TNFRSF10B, TNFRSF1B, TNFRSF21, TNFSF13, TNFSF9, TNIP2, TNK2, TNPO2, TNRC6B, TNS4, TOB1, TOB2,
TOE1, TOLLIP, TOM1L2, TOMM34, TOMM40, TOMM70, TONSL, TOP1, TOP1MT, TOP2B, TOP6BL, TP53BP2, TP53INP1, TPCN1, TPD52, TPD52L1, TPI1, TPK1, TPM3, TPM4, TPRA1, TPRG1, TPRN, TRA2B, TRAF3IP3,
TRAF4, TRAF7, TRAJ19, TRAJ23, TRAJ24, TRAJ7, TRAK2, TRAP1, TRAPPC13, TRAPPC2L, TRAPPC3, TRAPPC4, TRAPPC8, TRERF1, TREX1, TRIB3, TRIM16L, TRIM2, TRIM23, TRIM25, TRIM28, TRIM35, TRIM36, TRIM39, TRIM4,
TRIM45, TRIM59, TRIM7, TRIM8, TRIO, TRIP12, TRIP13, TRIP4, TRIP6, TRIR, TRMT10C, TRMT2A, TRMT5, TRPC4AP, TRPM7, TRPV2, TRPV3, TSC2, TSC22D3, TSFM, TSG101, TSGA10, TSKU, TSLIG1, TSLIG2,
TSLIG3A, TSLIG3C, TSN, TSNARE1, TSNAX, TSNAX-DISC1, TSPAN1, TSPAN10, TSPAN14, TSPAN4, TSPOAP1, TSR3, TSSC4, TSSK3, TSTD1, TTC1, TTC12, TTC13, TTC19, TTC21B, TTC27, TTC3, TTC32, TTC38, TTC39A,
TTC9C, TTI1, TTI2, TTLL11, TTLL12, TTLL4, TTPAL, TTYH1, TTYH3, TUBB4B, TUBD1, TUBGCP2, TUBGCP3, TUBGCP6, TULP3, TUSC2, TVP23A, TWNK, TWSG1, TXLNA, TXN2, TXNDC11, TXNDC17, TXNDC5, TXNDC9,
TXNIP, TXNL4A, TXNRD1, TYK2, TYSND1, TYW2, TYW3, U2AF1L4, U2AF2, UAP1L1, UBA1, UBA6, UBAC2, UBAP2L, UBB, UBC, UBE2B, UBE2D2, UBE2D3, UBE2D4, UBE2E1, UBE2E2, UBE2E3, UBE2F, UBE2F-SCLY,
UBE2G1, UBE2G2, UBE2H, UBE2L3, UBE2L5, UBE2N, UBE2Q1, UBE2Q2, UBE2S, UBE2V1, UBE2V2, UBE2Z, UBE3D, UBE4A, UBN1, UBP1, UBTD1, UBXN11, UBXN6, UCHL5, UCP2, UEVLD, UFSP1, ULK3, UMAD1,
UMODL1, UMPS, UNC13D, UPF1, UPF2, UQCC1, UQCC6, UQCRB, URB1, URGCP, URI1, USE1, USF2, USH1G, USHBP1, USP14, USP22, USP25, USP28, USP3, USP37, USP38, USP4, USP42, USP46,
USP48, USP53, USP7, USPL1, UST, UTP11, UTP15, UTP4, UTS2B, UVSSA, VAC14, VAMP1, VAMP2, VAPB, VARS2, VASP, VCF2, VDAC1, VDAC2, VEGFA, VEPH1, VEZT, VGLL4, VHL, VILL,
VIM, VIPR1, VLDLR, VMA21, VMP1, VOPP1, VPS13B, VPS13C, VPS26A, VPS26B, VPS26C, VPS29, VPS45, VPS51, VPS8, VPS9D1, VRK3, VSIG10, VSIG10L, VSIR, VTA1, VTCN1, VWA1, WAC, WARS1,
WASHC2A, WDFY1, WDR1, WDR19, WDR25, WDR33, WDR36, WDR37, WDR43, WDR45, WDR45B, WDR46, WDR48, WDR53, WDR54, WDR74, WDR81, WDR82, WDR89, WDR90, WDR97, WDSUB1, WEE1, WHRN, WIPF1,
WIPI2, WNT10A, WNT10B, WNT2B, WRNIP1, WSB1, WSB2, WTAP, WWP2, XAF1, XKR9, XPNPEP3, XPO4, XPO6, XPOT, XRCC3, XRCC5, XRCC6, XRN2, XRRA1, XTBD1, XYLT2, YARS2, YBX2, YEATS4,
YES1, YIPF5, YIPF6, YKT6, YME1L1, YOD1, YPEL3, YPEL5, YTHDC1, YTHDC2, YTHDF1, YTHDF3, YWHAH, YWHAZ, ZAR1L, ZBED4, ZBED8, ZBTB1, ZBTB10, ZBTB14, ZBTB22, ZBTB24, ZBTB25, ZBTB33, ZBTB34,
ZBTB35, ZBTB38, ZBTB4, ZBTB44, ZBTB6, ZBTB7C, ZC3H12A, ZCCHC10, ZCCHC14, ZCCHC24, ZCCHC7, ZCWPW1, ZDHHC21, ZDHHC7, ZFAND2B, ZFAND4, ZFAND5, ZFAND6, ZFAT, ZFHX3, ZFP3, ZFP36, ZFP69, ZFP69B, ZFP82,
ZFP91, ZFP91-CNTF, ZFPM1, ZFX, ZFYVE21, ZFYVE27, ZFYVE28, ZGPAT, ZHX1, ZMAT1, ZMIZ1, ZMIZ2, ZMYM4, ZMYM6, ZMYND12, ZMYND8, ZNF10, ZNF114, ZNF12, ZNF134, ZNF140, ZNF141, ZNF143, ZNF146, ZNF148,
ZNF155, ZNF160, ZNF174, ZNF180, ZNF213, ZNF223, ZNF232, ZNF239, ZNF24, ZNF248, ZNF250, ZNF256, ZNF266, ZNF274, ZNF280C, ZNF280D, ZNF282, ZNF284, ZNF286B, ZNF292, ZNF3, ZNF316, ZNF326, ZNF331, ZNF343,
ZNF354B, ZNF354C, ZNF391, ZNF404, ZNF41, ZNF420, ZNF428, ZNF438, ZNF446, ZNF460, ZNF473, ZNF48, ZNF485, ZNF510, ZNF511, ZNF511-PRAP1, ZNF514, ZNF518A, ZNF529, ZNF544, ZNF565, ZNF567, ZNF57, ZNF574, ZNF575,
ZNF580, ZNF581, ZNF584, ZNF593, ZNF596, ZNF598, ZNF599, ZNF623, ZNF628, ZNF639, ZNF641, ZNF644, ZNF653, ZNF692, ZNF696, ZNF7, ZNF700, ZNF706, ZNF707, ZNF721, ZNF736, ZNF740, ZNF75A, ZNF76, ZNF764,
ZNF771, ZNF775, ZNF780B, ZNF782, ZNF783, ZNF785, ZNF786, ZNF79, ZNF800, ZNF821, ZNF839, ZNF84, ZNF843, ZNF891, ZNFX1, ZNHIT3, ZNRF1, ZNRF2, ZNRF3, ZRANB3, ZSCAN10, ZSCAN2, ZSCAN29, ZSCAN30, ZSCAN32,
ZSCAN5A, ZSWIM2, ZSWIM4, ZSWIM7, ZSWIM9, ZYG11B, ZZZ3
